Gene set: iid
Organism: Homo sapiens
Source: Harmonizome dataset GeneRIF Biological Term Annotations
Set type: biological term
Association: gene-biological term associations from literature-supported statements describing functions of genes
Measurement: association by literature curation

Genes (8):
- TBP (TATA-box binding protein)
- IFNG (interferon gamma)
- RELA (RELA proto-oncogene, NF-kB subunit)
- SCN9A (sodium voltage-gated channel alpha subunit 9)
- HNF4A (hepatocyte nuclear factor 4 alpha)
- B4GALT1 (beta-1,4-galactosyltransferase 1)
- COMT (catechol-O-methyltransferase)
- PLA2G2D (phospholipase A2 group IID)
